Relations of Homo sapiens SLC39A12 in MSigDB transcription factor motif sets, through Pathway Commons

SLC39A12 has its expression controlled by PITX2; RFX1; TEF.